microRNA set: cellular response to chemokine (GO:1990869)
Species: Homo sapiens
Database: miEAA, GO Annotations indirect mature

microRNAs (425):
hsa-miR-26b-5p, hsa-miR-504-3p, hsa-miR-27b-3p, hsa-miR-548x-3p, hsa-miR-32-3p, hsa-miR-320a-3p, hsa-miR-563, hsa-miR-6824-3p, hsa-miR-6766-3p, hsa-miR-4753-3p, hsa-miR-4776-3p, hsa-miR-31-3p, hsa-miR-1297, hsa-let-7i-5p, hsa-miR-3941, hsa-miR-200c-3p, hsa-miR-146b-5p, hsa-miR-592, hsa-miR-4439, hsa-miR-3188, hsa-miR-764, hsa-miR-6819-3p, hsa-miR-548aq-3p, hsa-miR-5688, hsa-miR-324-5p,
hsa-miR-4279, hsa-miR-2278, hsa-miR-5006-3p, hsa-miR-1224-3p, hsa-miR-548f-3p, hsa-miR-3646, hsa-miR-3124-3p, hsa-miR-935, hsa-miR-548d-3p, hsa-miR-4676-3p, hsa-miR-4464, hsa-miR-6780a-3p, hsa-miR-1825, hsa-miR-6769b-5p, hsa-miR-3187-3p, hsa-miR-4692, hsa-miR-5011-5p, hsa-miR-1252-3p, hsa-miR-511-5p, hsa-miR-183-5p, hsa-miR-6762-5p, hsa-miR-6884-3p, hsa-miR-92a-3p, hsa-miR-7114-5p, hsa-miR-186-5p,
hsa-miR-577, hsa-miR-6860, hsa-miR-218-1-3p, hsa-miR-93-5p, hsa-miR-1-3p, hsa-miR-362-3p, hsa-miR-193b-3p, hsa-miR-19b-3p, hsa-miR-106b-3p, hsa-miR-490-3p, hsa-miR-548h-3p, hsa-miR-6504-3p, hsa-miR-500a-3p, hsa-miR-6755-3p, hsa-miR-1248, hsa-miR-6764-3p, hsa-miR-8063, hsa-miR-190a-3p, hsa-miR-940, hsa-miR-877-3p, hsa-miR-501-5p, hsa-let-7e-5p, hsa-miR-3609, hsa-miR-4741, hsa-miR-506-3p,
hsa-miR-767-5p, hsa-miR-22-5p, hsa-miR-4529-5p, hsa-miR-106a-5p, hsa-miR-92a-2-5p, hsa-miR-185-5p, hsa-miR-138-5p, hsa-miR-548ae-3p, hsa-miR-6830-5p, hsa-let-7b-5p, hsa-miR-199b-5p, hsa-miR-606, hsa-miR-4678, hsa-miR-4486, hsa-miR-126-3p, hsa-miR-4517, hsa-miR-19a-3p, hsa-miR-4722-5p, hsa-miR-141-5p, hsa-miR-4748, hsa-miR-450a-1-3p, hsa-miR-548ac, hsa-miR-3925-3p, hsa-miR-101-3p, hsa-miR-30b-5p,
hsa-miR-381-3p, hsa-miR-6765-3p, hsa-miR-6769a-5p, hsa-miR-202-3p, hsa-miR-134-3p, hsa-miR-146a-5p, hsa-miR-211-5p, hsa-miR-133b, hsa-miR-6778-5p, hsa-miR-548am-3p, hsa-miR-23a-3p, hsa-miR-548aj-3p, hsa-miR-3940-3p, hsa-miR-4659a-3p, hsa-miR-7156-3p, hsa-miR-4687-3p, hsa-let-7f-5p, hsa-miR-219a-5p, hsa-miR-6733-5p, hsa-miR-5580-3p, hsa-miR-483-5p, hsa-miR-17-5p, hsa-miR-1279, hsa-miR-6499-3p, hsa-miR-4268,
hsa-miR-6845-5p, hsa-miR-9-5p, hsa-miR-5582-3p, hsa-miR-8059, hsa-miR-300, hsa-miR-192-5p, hsa-miR-597-5p, hsa-miR-6849-3p, hsa-miR-548e-5p, hsa-miR-4327, hsa-miR-6793-3p, hsa-let-7f-1-3p, hsa-miR-1260a, hsa-miR-7106-5p, hsa-miR-6516-5p, hsa-let-7f-2-3p, hsa-miR-6720-5p, hsa-miR-5583-3p, hsa-miR-374b-5p, hsa-miR-6877-5p, hsa-miR-20b-5p, hsa-miR-4433b-5p, hsa-miR-200a-5p, hsa-miR-483-3p, hsa-miR-363-3p,
hsa-miR-887-5p, hsa-miR-4513, hsa-let-7c-5p, hsa-miR-4782-3p, hsa-miR-6515-3p, hsa-miR-548z, hsa-miR-4314, hsa-miR-6749-3p, hsa-miR-6823-3p, hsa-miR-2054, hsa-miR-7151-5p, hsa-miR-639, hsa-miR-329-3p, hsa-miR-4639-5p, hsa-miR-6809-5p, hsa-miR-7113-5p, hsa-miR-6830-3p, hsa-miR-4700-3p, hsa-miR-3136-5p, hsa-miR-548bb-3p, hsa-miR-944, hsa-miR-4465, hsa-miR-215-5p, hsa-miR-6847-5p, hsa-miR-126-5p,
hsa-miR-133a-5p, hsa-miR-3936, hsa-miR-4269, hsa-miR-7849-3p, hsa-miR-6715b-3p, hsa-miR-130b-5p, hsa-miR-3185, hsa-miR-331-5p, hsa-miR-6805-3p, hsa-miR-7152-3p, hsa-miR-182-3p, hsa-let-7g-5p, hsa-miR-7-1-3p, hsa-miR-3613-3p, hsa-miR-302d-5p, hsa-miR-7151-3p, hsa-miR-4446-3p, hsa-miR-128-2-5p, hsa-miR-302c-5p, hsa-miR-6508-3p, hsa-miR-448, hsa-miR-384, hsa-miR-6858-3p, hsa-miR-4793-3p, hsa-miR-548ah-5p,
hsa-miR-149-5p, hsa-miR-5584-3p, hsa-miR-6800-3p, hsa-miR-587, hsa-miR-31-5p, hsa-miR-4448, hsa-miR-4490, hsa-miR-612, hsa-miR-200b-3p, hsa-miR-4471, hsa-miR-1237-3p, hsa-miR-5007-3p, hsa-miR-1236-3p, hsa-miR-548j-3p, hsa-miR-7110-3p, hsa-miR-6758-5p, hsa-miR-4477a, hsa-miR-221-3p, hsa-miR-1285-3p, hsa-miR-6772-3p, hsa-miR-3159, hsa-miR-519d-3p, hsa-miR-200b-5p, hsa-miR-4272, hsa-miR-223-5p,
hsa-miR-504-5p, hsa-miR-137-3p, hsa-miR-623, hsa-miR-32-5p, hsa-miR-550a-5p, hsa-miR-6856-5p, hsa-miR-7703, hsa-miR-378g, hsa-miR-607, hsa-miR-654-5p, hsa-miR-495-3p, hsa-miR-24-3p, hsa-miR-6512-3p, hsa-miR-943, hsa-miR-21-5p, hsa-miR-6884-5p, hsa-miR-4674, hsa-miR-1228-3p, hsa-miR-6509-3p, hsa-miR-24-1-5p, hsa-miR-1304-3p, hsa-miR-3187-5p, hsa-miR-4685-5p, hsa-miR-4775, hsa-miR-6513-5p,
hsa-miR-6781-3p, hsa-miR-4666a-3p, hsa-miR-6783-5p, hsa-miR-6733-3p, hsa-miR-4726-5p, hsa-miR-144-3p, hsa-miR-6739-5p, hsa-miR-452-3p, hsa-miR-3913-5p, hsa-miR-1289, hsa-miR-3678-3p, hsa-miR-3175, hsa-miR-423-3p, hsa-miR-548e-3p, hsa-miR-5047, hsa-miR-4437, hsa-miR-375-3p, hsa-miR-340-5p, hsa-miR-103a-3p, hsa-miR-197-3p, hsa-miR-6792-3p, hsa-miR-122-5p, hsa-miR-3975, hsa-miR-4779, hsa-miR-548ar-3p,
hsa-miR-4433b-3p, hsa-miR-6768-3p, hsa-miR-7111-3p, hsa-miR-6072, hsa-miR-6895-5p, hsa-miR-4691-5p, hsa-miR-374a-5p, hsa-miR-199a-5p, hsa-miR-139-3p, hsa-miR-3934-5p, hsa-miR-204-5p, hsa-miR-4646-3p, hsa-miR-4456, hsa-miR-106b-5p, hsa-miR-4446-5p, hsa-miR-125a-3p, hsa-miR-155-5p, hsa-miR-124-3p, hsa-miR-329-5p, hsa-miR-508-5p, hsa-miR-6826-3p, hsa-miR-4755-5p, hsa-miR-2467-3p, hsa-miR-5189-5p, hsa-miR-4753-5p,
hsa-miR-4742-5p, hsa-miR-3122, hsa-miR-590-3p, hsa-miR-5002-5p, hsa-miR-128-1-5p, hsa-miR-659-3p, hsa-miR-26a-5p, hsa-miR-5691, hsa-miR-4725-5p, hsa-let-7a-3p, hsa-miR-4723-3p, hsa-miR-6891-3p, hsa-miR-4519, hsa-miR-367-3p, hsa-miR-4675, hsa-miR-3180-5p, hsa-miR-548ah-3p, hsa-miR-18a-3p, hsa-miR-302f, hsa-miR-4514, hsa-miR-4520-2-3p, hsa-miR-1292-5p, hsa-miR-3922-5p, hsa-miR-331-3p, hsa-miR-380-5p,
hsa-miR-6885-3p, hsa-miR-575, hsa-miR-6881-5p, hsa-miR-218-5p, hsa-miR-500a-5p, hsa-miR-1233-5p, hsa-miR-548az-3p, hsa-miR-6758-3p, hsa-miR-615-3p, hsa-miR-4659b-3p, hsa-miR-98-5p, hsa-miR-6835-3p, hsa-miR-4458, hsa-miR-8485, hsa-miR-20a-5p, hsa-miR-152-5p, hsa-miR-302b-5p, hsa-miR-6797-3p, hsa-miR-4500, hsa-miR-6769b-3p, hsa-miR-597-3p, hsa-let-7b-3p, hsa-miR-6875-3p, hsa-miR-2467-5p, hsa-miR-600,
hsa-miR-6855-3p, hsa-miR-548at-5p, hsa-miR-4721, hsa-miR-4520-3p, hsa-miR-1185-2-3p, hsa-miR-603, hsa-miR-1185-1-3p, hsa-miR-302a-5p, hsa-miR-335-5p, hsa-miR-6165, hsa-miR-4774-5p, hsa-let-7d-5p, hsa-miR-107, hsa-miR-4743-3p, hsa-miR-3685, hsa-miR-1301-3p, hsa-miR-4640-5p, hsa-miR-4719, hsa-miR-4795-3p, hsa-miR-892c-3p, hsa-miR-378a-3p, hsa-miR-605-3p, hsa-miR-4778-3p, hsa-miR-526b-3p, hsa-miR-4676-5p,
hsa-miR-561-3p, hsa-miR-4789-5p, hsa-miR-4796-3p, hsa-miR-6715b-5p, hsa-miR-1260b, hsa-miR-3153, hsa-miR-181a-2-3p, hsa-miR-548a-3p, hsa-miR-654-3p, hsa-miR-2682-3p, hsa-miR-6837-5p, hsa-miR-1-5p, hsa-miR-92b-3p, hsa-miR-6816-3p, hsa-miR-7-2-3p, hsa-miR-6868-3p, hsa-miR-6857-3p, hsa-miR-766-3p, hsa-miR-25-3p, hsa-miR-576-3p, hsa-miR-3183, hsa-miR-98-3p, hsa-miR-4652-3p, hsa-miR-192-3p, hsa-miR-3194-5p,
hsa-miR-6832-3p, hsa-miR-16-5p, hsa-miR-454-3p, hsa-miR-4790-3p, hsa-miR-6778-3p, hsa-miR-765, hsa-miR-6877-3p, hsa-miR-129-5p, hsa-miR-2114-3p, hsa-miR-452-5p, hsa-miR-6076, hsa-miR-532-3p, hsa-miR-93-3p, hsa-miR-6509-5p, hsa-miR-5697, hsa-miR-125b-5p, hsa-miR-30a-5p, hsa-miR-320c, hsa-let-7a-5p, hsa-miR-485-5p, hsa-miR-1227-5p, hsa-miR-552-3p, hsa-miR-541-3p, hsa-miR-27a-3p, hsa-miR-877-5p
